LRRC37A4P (Homo sapiens): relations recorded in curated interaction databases

LRRC37A4P interacts with VIRMA (BioGRID) [PMID 29507755].